# C-cell hyperplasia of thyroid

Organism: Homo sapiens
Source: DisGeNET, all sources
Class: Disease or Syndrome

Score 0.1 to 0.3 (2):
RET, CALCA

Score below 0.1, mostly text-mined (33):
MT1A, NTRK1, GLP1R, TP53, MIR375, AOC1, AR, ATF4, BDNF, BRAF, CCKBR, DDC, DPP4, EGFR, F9, TNC, INSL3, TAS2R38, PTCH1, PTEN, PTH, SPP1, TFF1, TGM2, NKX2-1,
TSHR, VHL, CCDC6, PTTG1, SPRY1, RXFP1, RXFP2, LINC01194

UMLS: C0342190
